Set: LINC02167
Species: Homo sapiens
Database: Enrichr library lncHUB lncRNA Co-Expression
Set type: genes whose expression correlates most with the named gene across public RNA-seq samples
Resource: https://amp.pharm.mssm.edu/lnchub/

Genes (100):
ACP6, AGTR2, AKAP19, ALPG, ANAPC4, ASB12, ASRGL1, AVPR1B, B4GALT1, BCL9, BEX5, BOLL, CA8, CCDC6, CCNA1, CCNJ, CFAP47, CLDN22, CLDN24, DACT2, DBN1, DLX5, DLX6, DNAH14, DNAJC10,
ELP3, EYA2, FBLN1, FGF18, FOXJ1, FZD3, GALNT4, GDF11, GDF5, GDF5-AS1, GLRA1, H3-3A, HAPLN3, HMGCR, HOXB5, HOXB6, HOXB8, IER5L, KCNC3, LARGE2, LGR5, LIMS3, LIMS4, MAP2K6, MDK,
MECOM, MEIS1, MEX3A, MMP26, MOGAT1, MSX1, MSX2, MTLN, MTMR8, NUDT17, OR10D3, OR1Q1, OR8D2, OR8G1, PIAS3, PKHD1L1, PLEKHG1, PLPP2, POC1B-GALNT4, RDH10, REM2, RESF1, RHEX, RNF183, RXFP1,
SFT2D2, SLC11A2, SLC25A35, SOX17, SPRY3, STK36, STX18, STX6, STXBP6, TBX19, TCP11X1, TCP11X2, TLE1, TMEM101, TMEM132A, TMEM260, TMEM9, TRIM11, TXNDC8, UBE2D2, USP43, WDR82, WFDC2, ZNF443, ZNF695
